LANCL1-AS1 (Homo sapiens): relations recorded in curated interaction databases

LANCL1-AS1 interacts with TRIM25 (BioGRID) [PMID 29117863].